Axon Ensheathment in Central Nervous System (GO:0032291)
Homo sapiens, Enrichr library GO Biological Process 2026

Set type: genes annotated to a Gene Ontology biological process
Resource: http://www.geneontology.org/

Genes (10):
PLP1 SOX10 B4GALT5 B4GALT6 CFH GPM6B CNTNAP1 CADM4 MYRF HES5
